# GO0032591 dendritic spine membrane

Organism: Homo sapiens
Source: miEAA, miRWalk GO mature

microRNAs (6):
hsa-miR-16-5p, hsa-let-7e-5p, hsa-miR-26b-5p, hsa-miR-215-5p, hsa-miR-335-5p, hsa-miR-192-5p
